Gene set: Mitochondrial myopathy with lactic acidosis
Species: Homo sapiens
Database: Enrichr library Rare Diseases AutoRIF Gene Lists
Set type: genes associated with a disease
Resource: https://amp.pharm.mssm.edu/geneshot/

Genes (190):
AARS1, ABR, ACAD9, ACADVL, ACTN4, ADM, AFP, AGA, AGK, AIDA, AIFM1, ANG, APOE, ARC, ASL, ATG5, BAG3, BAX, BCL2L1, BCR, BCS1L, BOLA3, BTD, C1QBP, C3,
C5, CALB1, CASP3, CBS, CCR5, CD2, CD2AP, CHAT, COQ4, COX10, CYC1, DCX, DDC, DGUOK, DLD, ELAC2, EMB, EPAS1, EPM2A, ERG, F2, FARS2, FAS, FASTKD2, FBXL4,
FES, FGF21, FRY, GAL, GAPDH, GDF15, GFER, GFM1, GFM2, GLRX5, GNE, HADHA, HADHB, HLA-DQB1, HLA-DRB1, HLA-DRB3, HLCS, HMGCS2, HP, HSPA9, IBA57, INSC, ISCA1, ISCA2, ISCU,
ISL1, KIT, KY, L2HGDH, LARS2, LYRM7, MAK, MAL, MARCO, MMD2, MPG, MPV17, MRI1, MT-ATP6, MT-ATP8, MT-CO2, MT-CYB, MT-ND1, MT-ND3, MT-ND5, MTHFR, MTO1, MYC, NDUFAB1, NDUFB11,
NDUFS1, NDUFS2, NDUFS3, NDUFS4, NDUFS7, NDUFS8, NDUFV1, NDUFV2, NFU1, NMB, NMS, NODAL, NPAT, NPHS1, NPHS2, NPS, NQO1, NRF1, OPA1, OTC, P2RX2, PAH, PDC, PDHA1, PGC,
PGD, PINK1, PLA2G4A, PLCE1, PNPLA8, POLE, POLG, POMC, PPARGC1A, PRCC, PRDX3, PRKN, PRSS1, PSD, PTEN, PTGS1, PTGS2, PUS1, RAN, RARS2, REN, RHO, RHOA, RIDA, RMND1,
RRM2B, SCO1, SCO2, SDHB, SELENON, SIRT1, SLC16A4, SLC25A3, SLC25A38, SLC25A4, SLC25A42, SLC29A2, SPG7, STAT1, SUCLA2, SUCLG1, SURF1, TAFAZZIN, TFAM, TFE3, TK2, TMEM70, TOMM20, TOMM34, TRMU,
TRPC6, TTC19, TTN, TUFM, TYMP, TYR, UBC, UCN, UQCC2, UQCRB, UQCRC2, UQCRQ, VARS2, WARS2, YARS2
